GO term: hepatocyte apoptotic process
Species: Bos taurus
Database: Gene Ontology annotations
Description: Any apoptotic process in a hepatocyte, the main structural component of the liver.
Identifier: GO:0097284
Parent terms: is a epithelial cell apoptotic process
Aspect: biological process
Evidence codes: IEA electronic annotation; ISS sequence or structural similarity

Genes annotated directly (3):
- ATF2 (activating transcription factor 2): involved in, IEA
- CASP6 (caspase 6): involved in, ISS
- GSN (gelsolin): involved in, IEA
